Organism: Mus musculus
Source: Alliance of Genome Resources disease annotations
Evidence codes: IEA electronic annotation; TAS traceable author statement

Associated genes (1):
- Gdf5 (growth differentiation factor 5): implicated, TAS (Gdf5<Bp-5J>) | implicated via orthology, IEA based on GDF5 (Hsa)

Disease: brachydactyly type C
A brachydactyly characterized by rachymesophalangy of the index, middle and little fingers, hyperphalangy of the index and middle finger, and shortening of the 1st metacarpal that has material basis in heterozygous mutation in the GDF5 gene on chromosome 20q11.
Identifier: DOID:0110970
Synonyms: BDC; brachydactyly, Haws type
Parent terms: is a brachydactyly; is a autosomal dominant disease
